Aldolases (ALDO)
Homo sapiens, HGNC gene groups

Aldolase A (ALDOA, or ALDA), also known as fructose-bisphosphate aldolase, is an enzyme that in humans is encoded by the ALDOA gene on chromosome 16.  The protein encoded by this gene is a glycolytic enzyme that catalyzes the reversible conversion of fructose-1,6-bisphosphate to glyceraldehyde 3-phosphate (G3P) and dihydroxyacetone phosphate (DHAP). Three aldolase isozymes (A, B, and C), encoded by three different genes, are differentially expressed during development. Aldolase A is found in the developing embryo and is produced in even greater amounts in adult muscle. Aldolase A expression is repressed in adult liver, kidney and intestine and similar to aldolase C levels in brain and other nervous tissue. Aldolase A deficiency has been associated with myopathy and hemolytic anemia. Alternative splicing and alternative promoter usage results in multiple transcript variants. Related pseudogenes have been identified on chromosomes 3 and 10. [provided by RefSeq, Aug 2011] References: PMID:14766013, PMID:9610797, PMID:17510913.

Identifier: HGNC group 1903

Members (3):
- ALDOB (aldolase, fructose-bisphosphate B)
- ALDOA (aldolase, fructose-bisphosphate A)
- ALDOC (aldolase, fructose-bisphosphate C)
